Organism: Xenopus tropicalis
Source: Gene Ontology annotations
Aspect: biological process
Evidence codes: IBA biological aspect of ancestor; IEA electronic annotation; ISS sequence or structural similarity

Genes annotated directly (3):
- usp33 (ubiquitin specific peptidase 33): acts upstream of or within, ISS | involved in, IBA
- usp20 (ubiquitin specific peptidase 20): acts upstream of or within, ISS | involved in, IBA
- rgs14 (regulator of G-protein signaling 14): acts upstream of or within, IEA | involved in, IBA

Genes annotated directly: acts upstream of or within, IEA (11):
rgs10 LOC101731116 ramp1 ramp2 rgs11 pdc arrb1 rgs6 pdcl arrb2 ramp3

Genes annotated directly: involved in, IBA (9):
- git1
- git2
- kctd12 (potassium channel tetramerization domain containing 12)
- kctd16 (potassium channel tetramerization domain containing 16)
- kctd8 (potassium channel tetramerization domain containing 8)
- rgs12 (regulator of G-protein signaling 12)
- XB5843935 (provisional ortholog of potassium channel tetramerization domain containing 12)
- zdhhc3 (zinc finger DHHC-type containing 3)
- zdhhc7 (zinc finger DHHC-type containing 7)

Further genes annotated to more specific terms (24):
- rgs20 (regulator of G-protein signaling 20)
- rgs21 (regulator of G-protein signaling 21)
- rgs13 (regulator of G-protein signaling 13)
- rgs4 (regulator of G-protein signaling 4)
- rgs2 (regulator of G-protein signaling 2)
- rgs16 (regulator of G-protein signaling 16)
- rgs19 (regulator of G-protein signaling 19)
- mrap2 (melanocortin 2 receptor accessory protein 2)
- rgs17 (regulator of G-protein signaling 17)
- rgs18 (regulator of G-protein signaling 18)
- sag (S-antigen visual arrestin)
- pde6h (phosphodiesterase 6H)
- ada (adenosine deaminase)
- pde6g (phosphodiesterase 6G)
- grk1
- rgs3 (regulator of G-protein signaling 3)
- ada.2 (adenosine deaminase, gene 2)
- LOC100498474 (retinal cone rhodopsin-sensitive cGMP 3",5"-cyclic phosphodiesterase subunit gamma)
- rgs8 (regulator of G-protein signaling 8)
- arr3 (arrestin 3, retinal (X-arrestin))
- crtc3 (CREB regulated transcription coactivator 3)
- slc39a14 (solute carrier family 39 (zinc transporter), member 14)
- rgs5 (regulator of G-protein signaling 5)
- grk3

GO term: regulation of G protein-coupled receptor signaling pathway
Any process that modulates the frequency, rate or extent of G protein-coupled receptor signaling pathway.
Identifier: GO:0008277
Synonyms: regulation of G protein coupled receptor protein signaling pathway; regulation of G protein coupled receptor protein signalling pathway; regulation of G-protein coupled receptor protein signaling pathway; regulation of G-protein coupled receptor protein signalling pathway; regulation of G-protein-coupled receptor protein signalling pathway; regulation of GPCR protein signaling pathway
Parent terms: is a regulation of signal transduction
Regulates: regulates G protein-coupled receptor signaling pathway
Child terms with annotated genes: regulation of opsin-mediated signaling pathway (1); negative regulation of G protein-coupled receptor signaling pathway (20); positive regulation of G protein-coupled receptor signaling pathway (4); regulation of adenosine receptor signaling pathway (2); regulation of adenylate cyclase-activating G protein-coupled receptor signaling pathway (2)
